Organism: Gallus gallus
Source: Gene Ontology annotations
Aspect: molecular function
Evidence codes: IBA biological aspect of ancestor; IEA electronic annotation

Genes annotated directly (4):
- ANGPTL4 (angiopoietin like 4): enables, IBA; IEA
- FAF2 (Fas associated factor family member 2): enables, IEA
- APOC3 (apolipoprotein C3): enables, IBA
- ANGPTL3 (angiopoietin like 3): enables, IEA

Further genes annotated to more specific terms (3):
ANXA1, ANXA2, PINLYP

GO term: lipase inhibitor activity
Binds to and stops, prevents or reduces the activity of a lipase, an enzyme that catalyzes of the hydrolysis of a lipid.
Identifier: GO:0055102
Parent terms: is a enzyme inhibitor activity
Child terms with annotated genes: phospholipase inhibitor activity (4)
